Organism: Nakaseomyces glabratus CBS 138
Source: Gene Ontology annotations
Aspect: cellular component
Evidence codes: IEA electronic annotation

Genes annotated directly (1):
- CAGL0I03894g: part of, IEA

GO term: dehydrodolichyl diphosphate synthase complex
A protein complex which is capable of dehydrodolichyl diphosphate synthase activity.
Identifier: GO:1904423
Parent terms: is a polyprenyl diphosphate synthase complex
